Organism: Schizosaccharomyces pombe
Source: PomBase single-locus phenotype annotations

Genes whose perturbation gives this phenotype (4):
- klp6 (kinesin-8 family plus-end directed microtubule motor Klp6): klp6delta (deletion, microscopy) PMID:22363481
- rqc2 (ribosome quality control complex subunit Rqc2): rqc2delta (deletion, microscopy) PMID:24928430
- klp5 (kinesin-8 family plus-end directed microtubule motor Klp5): klp5delta (deletion, microscopy) PMID:22363481
- dnm1 (dynamin-related GTPase Dnm1): dnm1delta (deletion, microscopy) PMID:36633091

Phenotype: increased duration of cytoplasmic microtubule growth events during mitotic interphase
A microtubule cytoskeleton organization phenotype observed during mitotic interphase in which the duration of cytoplasmic microtubule growth events is longer.
Identifier: FYPO:0008008
Parent terms: is a abnormal duration of microtubule growth event
